# tau-protein kinase activity

Organism: Sus scrofa
Source: Gene Ontology annotations
Aspect: molecular function
Evidence codes: IBA biological aspect of ancestor; IEA electronic annotation; ISS sequence or structural similarity

Catalysis of the reaction: ATP + tau-protein = ADP + O-phospho-tau-protein on serine and threonine residues.

Genes annotated directly (5):
- MARK4 (microtubule affinity regulating kinase 4): enables, IBA; IEA
- BRSK2 (BR serine/threonine kinase 2): enables, IEA; IBA
- MARK3 (microtubule affinity regulating kinase 3): enables, IBA; IEA
- PRKAA1 (protein kinase AMP-activated catalytic subunit alpha 1): enables, IEA; ISS
- MARK2 (microtubule affinity regulating kinase 2): enables, IEA; IBA

Genes annotated directly: enables, IEA (6):
BRSK1, CSNK1D, GSK3A, GSK3B, MARK1, TTBK1

Identifier: GO:0050321
Synonyms: [Tau protein] kinase activity
Parent terms: is a protein serine/threonine kinase activity
